spermatogenic failure 10
Rattus norvegicus, Alliance of Genome Resources disease annotations

A spermatogenic failure that is characterized by defects in the annulus or the ring-like structure located at the distal end of the flagellar midpiece the autosomal dominant inheritance of that has material basis in mutation in the SEPT12 gene on chromosome 16p13.

Identifier: DOID:0070178
Synonyms: spermatogenic failure with defective sperm annulus; SPGF10
Parent terms: is a autosomal dominant disease; is a spermatogenic failure
Evidence codes: IEA electronic annotation

Associated genes (1):
- Septin12 (septin 12): implicated via orthology, IEA based on SEPTIN12 (Hsa)
